microRNA set: positive regulation of adiponectin secretion (GO:0070165)
Species: Homo sapiens
Database: miEAA, GO Annotations indirect mature

microRNAs (27):
- hsa-miR-1-3p
- hsa-miR-1288-5p
- hsa-miR-130a-3p
- hsa-miR-130b-3p
- hsa-miR-138-5p
- hsa-miR-192-5p
- hsa-miR-204-5p
- hsa-miR-20a-5p
- hsa-miR-20b-5p
- hsa-miR-211-5p
- hsa-miR-215-5p
- hsa-miR-218-5p
- hsa-miR-2467-3p
- hsa-miR-27a-3p
- hsa-miR-27b-3p
- hsa-miR-33a-3p
- hsa-miR-409-3p
- hsa-miR-4326
- hsa-miR-4330
- hsa-miR-4446-5p
- hsa-miR-4755-5p
- hsa-miR-5006-3p
- hsa-miR-5100
- hsa-miR-5582-5p
- hsa-miR-623
- hsa-miR-670-3p
- hsa-miR-6832-3p
